Relations of Homo sapiens SIPA1L2 in MSigDB transcription factor motif sets, through Pathway Commons

SIPA1L2 has its expression controlled by ATF3; FOXA1; SREBF1.